# X cell, Intestine

Organism: Mus musculus
Source: CellMarker 2.0
Tissue: Intestine
Condition: normal

Marker genes (1):
- Ghrl (ghrelin): experiment (PMID 34031373)

Papers: Clump sequencing exposes the spatial expression programs of intestinal secretory cell. Nature communications 2021 (PMID 34031373)
